# gga-miR-1752

Organism: Gallus gallus
Source: miRDB v6.0
Method: targets predicted by MirTarget, scored from 50 to 100; a score above 80 is most likely real

Predicted targets, score 80 to 90 (75):
- NECAB2 (N-terminal EF-hand calcium binding protein 2)
- TERF1 (telomeric repeat binding factor 1)
- GALNT15 (polypeptide N-acetylgalactosaminyltransferase 15)
- GHRHR (growth hormone releasing hormone receptor)
- PRPH2L (peripherin 2 like)
- LRATD1 (LRAT domain containing 1)
- SLC28A3 (solute carrier family 28 member 3)
- MARCHF4 (membrane associated ring-CH-type finger 4)
- ING3 (inhibitor of growth family member 3)
- SALL1 (spalt like transcription factor 1)
- RAB4A (RAB4A, member RAS oncogene family)
- WDSUB1 (WD repeat, sterile alpha motif and U-box domain containing 1)
- LIN7C (lin-7 homolog C, crumbs cell polarity complex component)
- PFDN4 (prefoldin subunit 4)
- CCDC32 (coiled-coil domain containing 32)
- CYP1B1 (cytochrome P450 family 1 subfamily B member 1)
- IL1RAPL1 (interleukin 1 receptor accessory protein like 1)
- ADGRL3 (adhesion G protein-coupled receptor L3)
- NTPCR (nucleoside-triphosphatase, cancer-related)
- BIN1 (bridging integrator 1)
- EPB41L4A (erythrocyte membrane protein band 4.1 like 4A)
- MTOR (mechanistic target of rapamycin)
- TBXAS1 (thromboxane A synthase 1)
- CACNA1E (calcium voltage-gated channel subunit alpha1 E)
- ANK3 (ankyrin 3)
- ATP2B4 (ATPase plasma membrane Ca2+ transporting 4)
- FSBP (fibrinogen silencer binding protein)
- PPP2CA (protein phosphatase 2 catalytic subunit alpha)
- IRF2BPL (interferon regulatory factor 2 binding protein like)
- XKR6 (XK related 6)
- MCTP1 (multiple C2 and transmembrane domain containing 1)
- PLCL1 (phospholipase C like 1)
- PHTF2 (putative homeodomain transcription factor 2)
- CFLAR (CASP8 and FADD like apoptosis regulator)
- RALGAPA1 (Ral GTPase activating protein catalytic alpha subunit 1)
- MTA3 (metastasis associated 1 family member 3)
- MKL2 (MKL1/myocardin like 2)
- GEN1 (GEN1, Holliday junction 5' flap endonuclease)
- FAM172BP (family with sequence similarity 172 member B, pseudogene)
- WHSC1 (Wolf-Hirschhorn syndrome candidate 1)
- CDC42EP3 (CDC42 effector protein 3)
- RUNX1T1 (RUNX1 translocation partner 1)
- VPS37A (VPS37A subunit of ESCRT-I)
- TTBK2 (tau tubulin kinase 2)
- CNOT6 (CCR4-NOT transcription complex subunit 6)
- AHSG (alpha 2-HS-glycoprotein)
- PRKG1 (protein kinase, cGMP-dependent, type I)
- IQSEC3 (IQ motif and Sec7 domain 3)
- SLC30A5 (solute carrier family 30 member 5)
- NOL10 (nucleolar protein 10)
- ANKFY1 (ankyrin repeat and FYVE domain containing 1)
- CTNNA3 (catenin alpha 3)
- DCLRE1C (DNA cross-link repair 1C)
- USP15 (ubiquitin specific peptidase 15)
- TMEM135 (transmembrane protein 135)
- PEX7 (peroxisomal biogenesis factor 7)
- DIMT1 (DIM1 dimethyladenosine transferase 1 homolog)
- MAP2K2 (mitogen-activated protein kinase kinase 2)
- ZMYM4 (zinc finger MYM-type containing 4)
- POU6F2 (POU class 6 homeobox 2)
- GCNT2 (glucosaminyl (N-acetyl) transferase 2)
- ITGB8 (integrin subunit beta 8)
- TGM3 (transglutaminase 3)
- RIC3 (RIC3 acetylcholine receptor chaperone)
- GPR180 (G protein-coupled receptor 180)
- COL2A1 (collagen type II alpha 1 chain)
- TAGLN3 (transgelin 3)
- FAM26E (family with sequence similarity 26 member E)
- LGR4 (leucine rich repeat containing G protein-coupled receptor 4)
- GNAZ (G protein subunit alpha z)
- CARF (calcium responsive transcription factor)
- CCSER1 (coiled-coil serine rich protein 1)
- MCFD2 (multiple coagulation factor deficiency 2)
- MCTP2 (multiple C2 and transmembrane domain containing 2)
- AIM1 (absent in melanoma 1)

Predicted targets, score 90 to 100 (41):
ACBD5, ATP2B1, BICD1, CADM2, CASP7, CCNJL, CDC14B, CHD1, DEPDC5, EIF3M, G3BP2, GEMIN2, GPR12, GYPC, KIAA1328, KLHL31, LOC107049018, MAP2K6, MAPRE2, MARCHF6, MILR1, NAALADL2, NPPA, NXNL2, PAFAH1B1,
PCDH7, PRKD1, PRORSD1P, PTN, QSER1, RAD51B, RORA, SLC24A3, SLC30A10, STOML3, TAPT1, TATDN1, TBC1D22A, TRPC5, VEZT, WDFY3

Transcript models since retired from RefSeq, score 80 or more (81):
XM_001234658, XM_003641125, XM_004940143, XM_004942633, XM_004944560, XM_004945071, XM_004947772, XM_004947774, XM_004949235, XM_004949389, XM_004949394, XM_004949410, XM_015274672, XM_015274682, XM_015275439, XM_015275735, XM_015275736, XM_015276999, XM_015277235, XM_015278708, XM_015278887, XM_015278888, XM_015278889, XM_015280557, XM_015280558,
XM_015280559, XM_015280560, XM_015280562, XM_015282589, XM_015282590, XM_015282770, XM_015282771, XM_015282776, XM_015283147, XM_015283757, XM_015283874, XM_015283877, XM_015283878, XM_015283879, XM_015285152, XM_015285153, XM_015285154, XM_015285997, XM_015286003, XM_015286004, XM_015286007, XM_015286094, XM_015286169, XM_015286508, XM_015287356,
XM_015287376, XM_015287552, XM_015287553, XM_015287554, XM_015288066, XM_015288072, XM_015288597, XM_015289011, XM_015290156, XM_015290476, XM_015290479, XM_015290480, XM_015291112, XM_015292274, XM_015294245, XM_015294246, XM_015294271, XM_015294274, XM_015294275, XM_015294276, XM_015295971, XM_015296683, XM_015296684, XM_015296685, XM_015296824,
XM_015297107, XM_015297806, XM_416334, XM_420577, XM_421946, XM_425704
